Organism: Danio rerio
Source: ZFIN single-gene phenotypes, by affected structure or process
Aspect: zebrafish anatomy

Genes whose perturbation gives this phenotype (40):
- adarb1a (adenosine deaminase RNA specific B1a): (apoptotic process increased process quality) WT + MO2-adarb1a ZDB-PUB-140514-8; (apoptotic process increased process quality) WT + MO1-adarb1a ZDB-PUB-140514-8
- cav1 (caveolin 1): (aplastic) WT + MO2-cav1 ZDB-PUB-061227-25
- chodl (chondrolectin): (synapse spatial pattern) chodl<ue105/ue105>; ml2Tg ZDB-PUB-191031-13; (synapse increased distribution) chodl<ue105/ue105>; ml2Tg ZDB-PUB-191031-13; (neuromuscular junction development decreased process quality) chodl<ue105/ue105>; ml2Tg ZDB-PUB-210512-9; 2 more
- chrd (chordin): (hypoplastic) chrd<tm84/tm84> ZDB-PUB-970210-13
- col15a1a (collagen, type XV, alpha 1a): (aplastic) WT + MO1-col15a1a ZDB-PUB-080306-3
- col2a1a (collagen, type II, alpha 1a): (lymphatic endothelial cell migration decreased rate) col2a1a<uq36bh/uq36bh>; nz101Tg; y7Tg ZDB-PUB-200826-3
- col6a1 (collagen, type VI, alpha 1): (decreased amount) AB/TU + MO1-col6a1 ZDB-PUB-191231-6
- dcc (DCC netrin 1 receptor): (lacks parts or has fewer parts of type RoP motor neuron axon) ml2Tg + MO1-dcc ZDB-PUB-110811-31; (lacks parts or has fewer parts of type motor neuron axon) ml2Tg + MO1-dcc ZDB-PUB-110811-31
- dharma (dharma): (hypoplastic) dharma<th211/th211> ZDB-PUB-970210-13
- disp1 (dispatched RND transporter family member 1): (absent) disp1<tf18b/tf18b> ZDB-PUB-970210-21; (aplastic) disp1<tm15a/tm15a> ZDB-PUB-970210-11; (hypoplastic) disp1<th6/th6> ZDB-PUB-970210-13; 9 more
- doc: (hypoplastic) doc<tt202/tt202> ZDB-PUB-970210-13; (hypoplastic) doc<tt258/tt258> ZDB-PUB-970210-13; (hypoplastic) doc<tc233a/tc233a> ZDB-PUB-970210-13; 1 more
- elp3 (elongator acetyltransferase complex subunit 3): (morphology) WT + MO1-elp3 ZDB-PUB-200207-22; (morphology) WT + MO2-elp3 ZDB-PUB-200207-22
- fkrp (fukutin related protein): (aplastic) AB + MO1-fkrp ZDB-PUB-080515-15
- fxr1 (FMR1 autosomal homolog 1): (aplastic) WT + MO1-fxr1 ZDB-PUB-090807-7
- gli2a (GLI family zinc finger 2a): (hypoplastic) gli2a<ty17a/ty17a> ZDB-PUB-970210-13; (aplastic) gli2a<ty119/ty119> ZDB-PUB-970210-13; (morphology) WT + MO2-gli2a ZDB-PUB-071210-37; 1 more
- gpc4 (glypican 4): (decreased amount) gpc4<fr6/fr6> ZDB-PUB-160920-9
- grb2b (growth factor receptor bound protein 2b): (vascular lymphangioblast decreased amount) grb2b<hu6987/hu6987>; hu5333Tg; hu7135Tg ZDB-PUB-210309-4; (vascular lymphangioblast decreased amount) grb2b<hu6987/+>; grb2b<mu404/+>; hu5333Tg; hu7135Tg ZDB-PUB-210309-4
- gria2a (glutamate ionotropic receptor AMPA type subunit 2a): (apoptotic process increased process quality) WT + MO1-gria2a ZDB-PUB-140514-8
- hdac3 (histone deacetylase 3): (decreased distribution) WT + MO1-hdac3 ZDB-PUB-150924-6
- las1l (LAS1 like ribosome biogenesis factor): (morphology) WT + MO2-las1l ZDB-PUB-140513-315
- mafba (MAF bZIP transcription factor Ba): (lymphangioblast morphology) mafba<uq4bh/uq4bh>; nz101Tg ZDB-PUB-150809-5
- mef2aa (myocyte enhancer factor 2aa): (aplastic) AB + MO1-mef2aa ZDB-PUB-060906-16
- meox1 (mesenchyme homeobox 1): (hypoplastic) meox1<tm26/tm26> ZDB-PUB-970210-13
- mir126a (microRNA 126a): (decreased distribution) TU + MO1-mir126a ZDB-PUB-161030-17
- noto (notochord homeobox): (hypoplastic) noto<tk241/tk241> ZDB-PUB-970210-13; (hypoplastic) noto<tm229/tm229> ZDB-PUB-970210-13
- nova2 (NOVA alternative splicing regulator 2): (vascular lymphangioblast immature) nova2<uq14bh/uq14bh>; nz101Tg; y7Tg ZDB-PUB-190425-6; (vascular lymphangioblast increased cellular motility) nova2<uq14bh/uq14bh>; nz101Tg; y7Tg ZDB-PUB-190425-6
- ntn1a (netrin 1a): (lacks parts or has fewer parts of type RoP motor neuron axon) ml2Tg + MO2-ntn1a ZDB-PUB-110811-31; (lacks parts or has fewer parts of type motor neuron axon) ml2Tg + MO2-ntn1a ZDB-PUB-110811-31
- obscnb (obscurin, cytoskeletal calmodulin and titin-interacting RhoGEF b): (aplastic) EKW + MO2-obscnb ZDB-PUB-060623-5
- phf8 (PHD finger protein 8): (spatial pattern) WT + MO1-phf8 ZDB-PUB-201218-4
- plod2 (procollagen-lysine, 2-oxoglutarate 5-dioxygenase 2): (skeletal muscle cell decreased diameter) plod2<sa1768/sa1768> ZDB-PUB-160820-2; (skeletal muscle cell dense) plod2<sa1768/sa1768> ZDB-PUB-160820-2
- prdm1a (PR domain containing 1a, with ZNF domain): (aplastic) prdm1a<tp39/tp39> ZDB-PUB-970210-13; (absent) prdm1a<tp39/tp39> ZDB-PUB-970210-21
- ptger3 (prostaglandin E receptor 3 (subtype EP3)): (absent) ptger3<kum1/kum1> ZDB-PUB-190523-3
- scube2 (signal peptide, CUB domain, EGF-like 2): (hypoplastic) scube2<tz310b/tz310b> ZDB-PUB-970210-13; (hypoplastic) scube2<tm146c/tm146c> ZDB-PUB-970210-13; (aplastic) scube2<ty97/ty97> ZDB-PUB-970210-13
- shha (sonic hedgehog signaling molecule a): (absent) shha<tq252/tq252> ZDB-PUB-970210-21; (absent) shha<tbq70/tbq70> ZDB-PUB-980729-15; (hypoplastic) shha<tq252/tq252> ZDB-PUB-970210-13; 1 more
- sulf1 (sulfatase 1): (absent) WT + MO2-sulf1 ZDB-PUB-130422-14
- tbx6 (T-box transcription factor 6): (absent) tbx6<ti1/ti1> ZDB-PUB-980903-4
- tbxta (T-box transcription factor Ta): (hypoplastic) tbxta<tc41/tc41> ZDB-PUB-970210-13; (hypoplastic) tbxta<ts260/ts260> ZDB-PUB-970210-13; (hypoplastic) tbxta<tb244e/tb244e> ZDB-PUB-970210-13
- tcf15 (transcription factor 15): (malformed) tcf15<stl159/stl159> ZDB-PUB-220714-5
- thsd7aa (thrombospondin, type I, domain containing 7Aa): (lacks parts or has fewer parts of type RoP motor neuron axon) s843Tg; vu504Tg + MO1-thsd7aa + MO2-thsd7aa ZDB-PUB-160804-9
- uox (urate oxidase): (decreased amount) uox<nz56/nz56> ZDB-PUB-221224-15

Phenotype: horizontal myoseptum
A connective tissue partition developing at the apex of the chevron-shaped myotome and separating dorsal (epaxial) and ventral (hypaxial) body wall muscle masses.
Identifier: ZFA:0000671
Synonyms: horizontal septum
Parent terms: is a myoseptum
